GO term: negative regulation of angiogenesis
Species: Canis lupus familiaris
Database: Gene Ontology annotations
Description: Any process that stops, prevents, or reduces the frequency, rate or extent of angiogenesis.
Identifier: GO:0016525
Synonyms: down regulation of angiogenesis; down-regulation of angiogenesis; downregulation of angiogenesis
Parent terms: is a regulation of angiogenesis; is a negative regulation of blood vessel morphogenesis
Regulates: negatively regulates angiogenesis
Child terms with annotated genes: negative regulation of vascular wound healing (3); negative regulation of sprouting angiogenesis (5)
Aspect: biological process
Evidence codes: IBA biological aspect of ancestor; IEA electronic annotation; ISS sequence or structural similarity

Genes annotated directly (2):
- NAXE (NAD(P)HX epimerase): involved in, IEA; ISS
- SERPINF1 (serpin family F member 1): involved in, IEA; IBA

Genes annotated directly: involved in, IEA (38):
SEMA4A, CD36, CLDN5, SARS1, EMILIN1, ADGRB2, PML, CTNNB1, SPRED1, PGK1, HGS, STAB1, TGFB2, VASH1, FASLG, EFNA3, CXCL10, COL4A3, RELA, ADGRB3, ADGRB1, FOXJ2, ALOX5, SEMA3E, ATP2B4,
APOH, THBS4, HOXA5, MINAR1, CCR2, COL4A2, RGCC, ATF2, AGO1, ANGPT4, HRG, FOXO4, DAB2IP

Genes annotated directly: involved in, IBA; IEA (7):
- ISM1 (isthmin 1)
- CNMD (chondromodulin)
- THBS1 (thrombospondin 1)
- TNMD (tenomodulin)
- ECSCR (endothelial cell surface expressed chemotaxis and apoptosis regulator)
- THBS2 (thrombospondin 2)
- KRIT1 (KRIT1 ankyrin repeat containing)

Further genes annotated to more specific terms (5):
CREB3L1, KLF2, PIK3CB, SERPINE1, TNF
